Organism: Pseudomonas aeruginosa PAO1
Source: Gene Ontology annotations
Aspect: molecular function
Evidence codes: IEA electronic annotation

Genes annotated directly (3):
- PA5093: enables, IEA
- hutH: enables, IEA
- PA2683 (serine/threonine dehydratase): enables, IEA

Further genes annotated to more specific terms (11):
- algL (alginate lyase)
- PA5326 (hypothetical protein)
- eutB
- PA4025
- PA0851 (hypothetical protein)
- sdaA (L-serine dehydratase)
- ilvA1 (threonine dehydratase)
- ilvA2 (threonine dehydratase)
- dsdA (D-serine dehydratase)
- aspA
- sdaB (L-serine dehydratase)

GO term: ammonia-lyase activity
Catalysis of the release of ammonia by the cleavage of a carbon-nitrogen bond or the reverse reaction with ammonia as a substrate.
Identifier: GO:0016841
Parent terms: is a carbon-nitrogen lyase activity
Child terms with annotated genes: L-serine ammonia-lyase activity (4); histidine ammonia-lyase activity (2); threonine deaminase activity (4); D-serine ammonia-lyase activity (3); aspartate ammonia-lyase activity (1); ethanolamine ammonia-lyase activity (2); phenylalanine ammonia-lyase activity (1)
